PPARD (peroxisome proliferator activated receptor delta)
Homo sapiens, ChEA3 tissue library, heart

Content: genes co-expressed with the factor in samples of this tissue

Co-expressed genes (300):
RELA, UBAP1, SRPRA, CSNK1D, ATP6AP1, MED15, PACS1, CLPTM1, RRAGA, RBCK1, TMEM115, ARHGDIA, TPD52L2, CDKN1A, SDF4, TMEM184B, TRAPPC14, PIGS, SLC66A1, TICAM1, AKT1S1, STX5, CAPNS1, GDI1, RIC8A,
CANT1, ZDHHC5, TESK1, EFEMP2, B4GALT3, NOL6, ARHGAP23, BCAP31, TMEM214, GRINA, NCDN, GIPC1, ELOVL1, ZDHHC16, SCAMP2, UBE2Z, PRR14, SGSH, RING1, RP11-1166P10.1, EMP3, B3GAT3, ZNF319, CIDECP1, PTTG1IP,
CYB561D1, CDC37, SIRT7, TEX261, CENPT, RXRB, TADA3, GFUS, DXO, GPR137, PI4K2A, NCKAP5L, LMF2, SYVN1, PIP5K1C, ARF1, PRAF2, CLSTN1, NKIRAS2, SZRD1, CLCF1, AAR2, MGRN1, SLC12A4, HARS1,
CDC42EP1, TNFRSF12A, NAGK, JOSD1, CEP170B, BTN2A1, MAPK3, LZTR1, TATDN2, TAX1BP3, CTSA, RAB5C, GALNS, TSPAN17, GSS, PPP1R18, AP2S1, TMEM63B, SIGMAR1, EMC7, IP6K1, CYB5R3, CD99, NCSTN, ZFYVE1,
PVR, MYL5, ASCC2, RP11-864I4.1, HPS1, CD99L2, SPSB1, HDAC7, DPAGT1, AP2M1, PEF1, TCTA, ARL8A, RHOC, IGHMBP2, GSK3A, SEC24C, SYDE1, AGPAT1, AUP1, COPS7A, IKBKG, ARSA, ACP2, STING1,
NRSN2, GNB2, RARA, YKT6, ANAPC2, KCTD10, ZNF213, BLOC1S3, CCM2, IDUA, TMEM150A, CLCN7, NAXD, CD151, GTPBP2, ZNF408, RHBDD2, UBAC2, PSMD3, TRIM26, USP20, DDX49, TMEM80, SMPD1, BCAR1,
MEPCE, ARHGAP1, FHIP1B, SLC61A1, SRXN1, SLC35C1, SWI5, MED26, MBD1, IRAK1, PLOD3, RHOG, PLXNB2, MANBAL, TEAD3, ABHD12, TNPO2, RABGGTA, BSDC1, GAK, MGAT4B, TRAPPC3, TBC1D20, PEX5, PLK3,
TPRA1, DCTN3, PMM1, PIAS3, GNA11, CHPF, TMEM222, S100A16, MLLT1, TFE3, CARD19, R3HDM4, AC004967.7, MTCH1, APOL2, TXNDC11, GPAT4, MSTO2P, PLP2, TBC1D10B, DAP, LIME1, NPTN, RTL8A, CA5BP1,
SLC38A10, SIRT6, CAPZB, ZYX, APH1A, ACTR1A, CDC42EP2, PISD, CIC, RUSC2, PAF1, TMBIM1, GPR108, ROM1, DDA1, TRIM62, AP5Z1, GPAA1, NAGLU, VPS26B, PSMD2, PDZD11, TMEM185B, ATP13A1, ZFPL1,
DCTD, SARS1, LRP10, ZNF580, SCAMP4, FRMD8, CTIF, NAA10, NDEL1, SLC35B2, MAN1B1, ATP6V0C, PIGT, PTPN23, IER3, BORCS8-MEF2B, GAA, MAP1LC3B, SIDT2, C11orf68, NDST2, PXDC1, RTL8C, SUSD6, FAM234A,
SLC39A7, GPC1, GPX1, SBNO2, TRIM3, AP2A1, STAT6, WDR45, TBC1D9B, SUPT5H, CLBA1, B4GALT2, KMT5A, ZDHHC8, ERGIC1, FBXL12, ARL16, SPHK2, RFNG, EVI5L, SFXN3, TYK2, ACVR1, NFKB2, SLC27A4,
SSU72, GRB2, MAMLD1, UBALD1, IQSEC2, TNFRSF1A, AP2A2, ABCD1, CYTH3, TM9SF1, C11orf24, PARP3, CDIPT, TBC1D13, SEC61A1, ITPA, PLPPR2, SETD1A, GGT7, EHD1, PLEKHO2, DHX16, SSH3, ARFIP2, CHMP1A
